Organism: Mus musculus
Source: miEAA, GO Annotations indirect mature

microRNAs (32):
- mmu-miR-1192
- mmu-miR-122-5p
- mmu-miR-129-5p
- mmu-miR-133a-3p
- mmu-miR-155-5p
- mmu-miR-15a-5p
- mmu-miR-181a-5p
- mmu-miR-1971
- mmu-miR-1981-5p
- mmu-miR-204-5p
- mmu-miR-211-5p
- mmu-miR-223-3p
- mmu-miR-23a-3p
- mmu-miR-24-3p
- mmu-miR-27a-3p
- mmu-miR-2861
- mmu-miR-301b-3p
- mmu-miR-3082-3p
- mmu-miR-3108-5p
- mmu-miR-329-3p
- mmu-miR-338-3p
- mmu-miR-340-5p
- mmu-miR-34c-5p
- mmu-miR-362-3p
- mmu-miR-362-5p
- mmu-miR-377-3p
- mmu-miR-455-3p
- mmu-miR-467g
- mmu-miR-495-3p
- mmu-miR-5101
- mmu-miR-590-3p
- mmu-miR-690

microRNA set: response to sodium phosphate (GO:1904383)
